Organism: Rattus norvegicus
Source: Reactome, Enrichment Map gene sets
Note: members projected from human orthologs

Genes (11):
- Pias1 (protein inhibitor of activated STAT, 1)
- Ifngr2 (interferon gamma receptor 2)
- Jak2 (Janus kinase 2)
- Sumo1 (small ubiquitin-like modifier 1)
- Stat1 (signal transducer and activator of transcription 1)
- Socs3 (suppressor of cytokine signaling 3)
- Ptpn2 (protein tyrosine phosphatase, non-receptor type 2)
- Socs1 (suppressor of cytokine signaling 1)
- Ifng (interferon gamma)
- Ifngr1 (interferon gamma receptor 1)
- Jak1 (Janus kinase 1)

Pathway: Regulation of IFNG signaling
Identifier: 10185745
